microRNA set: cellular response to sucrose stimulus (GO:0071329)
Species: Mus musculus
Database: miEAA, GO Annotations indirect mature

microRNAs (2):
mmu-miR-692, mmu-miR-3103-3p
